V4L.papp
Caenorhabditis elegans, WormBase anatomy annotations

post-embryonic cell of pedigree V4L.papp

Identifier: WBbt:0007435
Parent terms: is a post-embryonic cell

Genes expressed here (1):
- lin-42 (PAS domain-containing protein;Period protein homolog lin-42): WBPaper00003729
